CD161-/CD161+
Homo sapiens, Enrichr library Enrichr Users Contributed Lists 2020

Set type: gene lists contributed by users
Resource: https://maayanlab.cloud/Enrichr

Genes (62):
ACTN1, ADTRP, AIF1, BPI, CAMP, CCL20, CD24, CEACAM1, CEACAM21, CEACAM5, CEACAM6, CEACAM7, CEBPD, CELA1, CFAP74, CTSG, DEFA5, ELANE, FCN1, FCN2, FGR, FHIT, FKBP14, GGA3, IL18RAP,
IL2RA, KLRB1, KRT72, KRT73, LCN2, LMOD3, LRRN3, LTF, LYZ, MMP28, MPO, MS4A3, MYB, NET1, OLFM4, PADI4, PGLYRP1, PSG1, PSG3, PSG4, PSG6, PSG7, PSG8, PSG9, RAB31,
RETN, RNASE2, RNASE3, S100A8, S100A9, SELL, SEMA3E, SERPINE2, SHROOM4, SLPI, TBX21, TMEM17
